Organism: Danio rerio
Source: Gene Ontology annotations
Aspect: molecular function
Evidence codes: IEA electronic annotation

Genes annotated directly (2):
- fasn (fatty acid synthase): enables, IEA
- olah (oleoyl-ACP hydrolase): enables, IEA

GO term: fatty acyl-[ACP] hydrolase activity
Catalysis of the reaction: a fatty acyl-[ACP] + H2O = a fatty acid + H+ + holo-[acyl-carrier protein].
Identifier: GO:0016297
Synonyms: acyl-[acyl-carrier protein] hydrolase activity; acyl-[acyl-carrier-protein] hydrolase activity; acyl-ACP hydrolase activity; acyl-ACP thioesterase activity
Parent terms: is a thiolester hydrolase activity
